Organism: Homo sapiens
Source: miEAA, NPInter mature

microRNAs (8):
- hsa-miR-671-3p
- hsa-miR-3116
- hsa-miR-3135a
- hsa-miR-27b-3p
- hsa-miR-381-3p
- hsa-miR-132-3p
- hsa-miR-212-5p
- hsa-miR-300

microRNA set: GPR125
